Organism: Xenopus laevis
Source: Gene Ontology annotations
Aspect: cellular component
Further genes annotated only to more specific terms: 761
Evidence codes: IDA direct assay; IEA electronic annotation; ISS sequence or structural similarity

Genes annotated directly (10):
- aifm3.L (AIF family member 3 L homeolog): located in, ISS PMID:15764604
- faf2.L (Fas associated factor family member 2 L homeolog): is active in, ISS | located in, IEA
- faf2.S (Fas associated factor family member 2 S homeolog): is active in, ISS | located in, IEA
- kcnq1.L (potassium channel, voltage gated KQT-like subfamily Q, member 1 L homeolog): colocalizes with, ISS | located in, IEA
- mapkap1.L (MAPK associated protein 1 L homeolog): is active in, ISS
- mlec.S (malectin S homeolog): located in, IDA PMID:18524852; IEA
- pofut3.L (protein O-fucosyltransferase 3 L homeolog): is active in, ISS
- psmg1.L (proteasome (prosome, macropain) assembly chaperone 1 L homeolog): located in, IEA; ISS
- rtn2.L (reticulon 2 L homeolog): located in, IDA PMID:15765506
- st8sia1.L (ST8 alpha-N-acetyl-neuraminide alpha-2,8-sialyltransferase 1 L homeolog): located in, IDA PMID:18095347

Genes annotated directly: located in, IEA (321):
a1cf.L, agr2.L, agr2.S, ahsa1.L, ahsa1.S, alg13l.L, ambp.L, ambra1.S, ankle2.L, arl6ip1.L, arl6ip1.S, arsa.2.L, arsa.S, arsd.L, arv1.L, arv1.S, asb11.L, atg4b.L, atg4b.S, atp10a.L, atp10b.L, atp11b.L, atp8a1.L, atp8a1.S, bace1.L,
bace1.S, bcap29.L, bcap29.S, bcap31.L, bscl2.L, bsg.S, calr.L, calr.S, calr3.L, calu.L, calu.S, camlg.L, canx.L, canx.S, casq1.S, ccdc47.L, ccdc47.S, cert1.L, cert1.S, cgrrf1.L, cherp.L, clgn.L, clgn.S, clic1.L, clic1.S,
clu.L, cnpy1.S, cnpy3.L, crata.L, creld2.L, creld2.S, cttn.L, cttn.S, cyb5r4.S, dbi.L, dbi.S, ddost.L, derl1.L, dhdds.L, dhdds.S, dhh.S, dnajb12.L, dnajb12.S, dnajb14.L, dnajb9.L, dnajb9.S, dnajc10.L, dnajc10.S, dnajc3.L, dnase1l1.S,
dpm1.L, dpm1.S, dtnbp1.L, dtnbp1.S, edem1.L, edem2.L, edem3.S, elovl1.L, elovl1.S, elovl2.L, elovl2.S, elovl4.S, elovl5.L, elovl5.S, elovl7.L, elovl7.S, emc6.L, emc6.S, entpd5.L, ergic1.L, ergic1.S, ergic2.S, ergic3.L, ergic3.S, erlec1.L,
erlec1.S, erlin2.L, erlin2.S, ero1a.L, erp29.S, ext1.L, ext1.S, fdft1.L, fdft1.S, fgfr4.L, fgfr4.S, fibin.S, fkbp10.L, fkbp10.S, fkbp14.L, fkbp2.L, fkbp2.S, fkbp7.L, fkbp9.L, fkbp9.S, ganab.L, ganab.S, gba2.S, get3.L, get3.S,
hace1.L, hadhb.L, hadhb.S, hmox1.L, hmox1.S, hsd17b11.L, hsd17b13.L, hyou1.L, hyou1.S, icmt.L, icmt.S, igf2bp3.L, igf2bp3.S, ihh.L, itpr1.L, itpr1.S, jph2.L, jph2.S, jph4.L, jph4.S, kcnq1.S, kdsr.L, lacc1.L, ldah.L, loxl2.S,
lrp5.L, lrp6.L, lrpap1.L, lypla1.L, lypla1.S, magt1.L, masp2.S, mesd.L, mesd.S, mogs.L, mtmr9.L, mtmr9.S, mttp.2.S, mttp.S, nck1.L, nck1.S, nck2.L, nck2.S, nenf.L, p4ha1.L, p4ha1.S, p4ha2.L, p4ha2.S, park7.L, park7.S,
pcsk9.L, pcsk9.S, pdcl3.L, pdcl3.S, pdia3.L, pdia3.S, pdia4.L, pef1.L, pef1.S, phtf1.L, phtf2.L, phtf2.S, pip4k2c.L, pip4k2c.S, plcd4.L, plcd4.S, plekhf2.L, plekhf2.S, pofut1.L, pofut2.L, pofut2.S, ppt1.L, ppt1.S, proc.S, psmf1.L,
ptpn1.L, ptpn1.S, ptpn2.L, ptpn2.S, pxdn.L, pxdn.S, rab3gap1.L, rab3gap1.S, rap1gds1.L, rap1gds1.S, rcn1.L, rcn1.S, rcn2.L, rcn3.L, rcn3.S, retreg1.L, retreg1.S, retreg2.L, retreg2.S, retreg3.L, retreg3.S, rhbdd1.L, ripk2.L, ripk2.S, rnf139.L,
rnf139.S, rnf185.L, rnf185.S, rnf5.L, rnf5.S, rpl21.L, rpl6.L, rpl6.S, rpn1.L, rpn1.S, sdf2.L, sdf2.S, sdf2l1.L, sdf2l1.S, selenom.L, serac1.L, serp1.S, serp2.S, sez6l.S, sez6l2.L, sez6l2.S, sgk1.L, sgk1.S, sgk2.L, sgk3.L,
sgk3.S, sgpl1.L, shh.S, shisa1.L, sil1.L, sirt6.L, sirt6.S, slc30a9.L, snrnp200.L, spcs3.L, spcs3.S, sqstm1.L, srd5a3.L, srp54.L, srp54.S, srp68.L, srp68.S, srp72.S, ssr2.S, ssr4.L, sts.S, sulf1.L, sulf1.S, sulf2.L, sulf2.S,
sumf1.L, tenm2.L, thbs4.S, tmem120a.L, tmem258.L, tmem98.L, tmem98.S, tmtc1.L, tmtc1.S, tmtc2.L, tmtc2.S, tmtc3.L, tmtc4.L, tor1a.L, tor1b.L, tor2a.L, trappc1.L, trappc1.S, trappc2l.L, trappc3.S, trappc3l.L, trappc4.S, trappc5.L, trappc6a.L, trappc6b.L,
trappc6b.S, trappc9.L, ubqln1.L, ubqln1.S, ubqln4.L, ubqln4.S, ubxn2a.L, ubxn2b.L, ugt8.L, ugt8.S, uvrag.L, uvrag.S, vcp.S, vcpip1.L, vcpip1.S, vhl.L, wfs1.L, wfs1.S, wnt3a.L, XB22063322.L, zfyve1.L

Genes annotated directly: located in, ISS (26):
ykt6.L, emc2.S, rtn3.L, creb3l2.L, smpd4.L, vmp1.L, yif1b.L, vapb.S, pomgnt2.L, jagn1.L, selenok.S, yif1b.S, psen1.L, marchf5.L, zfyve1.S, emc2.L, marchf2.S, hmgcr.L, gpat3.L, reep4.S, cybc1.L, shh.L, tmem38b.L, rtn3.S, tmem203.S,
agpat1.L

Genes annotated directly: located in, ISS; IEA (11):
anp32a.L, b3galnt2.L, cpq.L, dnajb14.S, loxl2.L, mlec.L, slc30a9.S, srd5a3.S, thbs1.S, thbs4.L, ufsp2.L

GO term: endoplasmic reticulum
The irregular network of unit membranes, visible only by electron microscopy, that occurs in the cytoplasm of many eukaryotic cells. The membranes form a complex meshwork of tubular channels, which are often expanded into slitlike cavities called cisternae. The ER takes two forms, rough (or granular), with ribosomes adhering to the outer surface, and smooth (with no ribosomes attached).
Identifier: GO:0005783
Synonyms: ER
Parent terms: is a intracellular membrane-bounded organelle; part of cytoplasm; part of endomembrane system
Child terms with annotated genes: endoplasmic reticulum lumen (63); smooth endoplasmic reticulum (2); rough endoplasmic reticulum (27); sarcoplasmic reticulum (39); endoplasmic reticulum quality control compartment (2); endoplasmic reticulum exit site (3); perinuclear endoplasmic reticulum (7); endoplasmic reticulum subcompartment (823); endoplasmic reticulum protein-containing complex (49)
